# NEDD9

Organism: Homo sapiens
Source: Harmonizome dataset Pathway Commons Protein-Protein Interactions
Set type: interacting protein
Association: protein-protein associations from low-throughput or high-throughput protein-protein interaction data
Measurement: association by data aggregation

neural precursor cell expressed, developmentally down-regulated 9. The protein encoded by this gene is a member of the CRK-associated substrates family. Members of this family are adhesion docking molecules that mediate protein-protein interactions for signal transduction pathways. This protein is a focal adhesion protein that acts as a scaffold to regulate signaling complexes important in cell attachment, migration and invasion as well as apoptosis and the cell cycle. This protein has also been reported to have a role in cancer metastasis. Alternative splicing results in multiple transcript variants. [provided by RefSeq, Aug 2012] (NCBI Entrez Gene Database, 4739)

Genes (45):
SMAD1, SNAPIN, BCAR3, PTK2B, RAPGEF1, PTK2, CDH1, FZR1, TRIM27, LCK, ABL1, CRKL, UBC, DIMT1, ZYX, NAB2, CRK, PIK3CA, DVL2, MICAL1, ITCH, ELSPBP1, BCAR1, PLK1, SH2D3C,
TRIP6, LYN, PTPN12, DMRTB1, TFCP2, AURKA, DOCK3, SMAD3, FYN, PTPN11, PXN, NCK1, BANP, SMAD2, ID2, NEK2, APP, DOCK9, CHAT, TCF3

Link: http://www.ncbi.nlm.nih.gov/gene/4739
